# regulation of dendritic cell differentiation

Organism: Homo sapiens
Source: Harmonizome dataset GO Biological Process Annotations 2025
Set type: biological process
Association: gene-biological process associations from curated gene annotations
Measurement: association by literature curation

Any process that modulates the frequency, rate or extent of dendritic cell differentiation. (Gene Ontology, GO_2001198)

Genes (12):
HMGB1, LGALS3, LILRB1, AGER, FCGR2B, LILRB2, LGALS9, CLEC12A, HLA-B, HLA-G, LGALS1, TMEM176B

Link: http://amigo.geneontology.org/amigo/term/GO:2001198
